Organism: Mus musculus
Source: Rat Genome Database disease ontology annotations
Evidence codes: IAGP association of genotype and phenotype; ISO sequence orthology

Genes annotated directly (2):
- Col1a1 (collagen, type I, alpha 1): ISO from ClinVar PMID:18311573
- Col11a1 (collagen, type XI, alpha 1): IAGP from MouseDO; ISO from CTD; ISO from OMIM; 1 more

Disease: Stickler syndrome 2
A Stickler syndrome that has material basis in heterozygous mutation in the COL11A1 gene on chromosome 1p21.
Identifier: DOID:0080675
Synonyms: Stickler syndrome, beaded vitreous type; Stickler syndrome, type 2; Stickler Syndrome, Type II; Stickler syndrome, vitreous type 2; STL2
Parent terms: is a autosomal dominant disease; is a Stickler syndrome; is a vitreous detachment
